# Matr3 (matrin 3)

Organism: Mus musculus
Source: TransmiR v3, ChIP-seq

Level 1: binding at a predicted promoter (1):
- mmu-mir-6236
